Organism: Homo sapiens
Source: Enrichr library Jensen COMPARTMENTS
Set type: proteins located in a subcellular compartment
Resource: http://compartments.jensenlab.org/

Genes (28):
PGF, ITGA2B, MYDGF, HDC, GP6, SERPINF2, SELP, P2RY12, WDTC1, HSD11B1, GP1BA, PDGFRA, PLA2G10, COX5A, F2R, CD63, SELE, CDSN, F8, SERPINC1, CD40LG, RGMB, MLANA, F2, PF4,
VWF, PLA2G2A, PPBP

Gene set: Iridosome
